Gene list: misfolded or incompletely synthesized protein catabolic process (GO:0006515)
Species: Caenorhabditis elegans
Database: WormEnrichr library GO Biological Process AutoRIF
Set type: genes linked to the term through PubMed papers that mention both

Genes (74):
hsf-1, ero-1, cox-5B, slc-25A37, glr-1, hsp-90, gpdh-2, itr-1, unc-30, ric-19, lig-4, exos-3, skr-5, cdc-48.2, F46C5.9, mev-1, pek-1, rad-23, ubc-18, sid-1, clpp-1, octr-1, alfa-1, lin-35, sel-1,
spr-4, pgp-3, tiar-2, smg-1, chn-1, disl-2, rrf-3, hsp-12.2, sir-2.1, jamp-1, daf-28, spr-5, gpdh-1, mdt-15, hpl-2, smg-6, ubc-20, dnj-24, rnst-2, ubq-1, sod-1, dve-1, daf-2, nuo-6, xbp-1,
unc-68, lin-13, hsp-4, sel-11, cdc-48.1, atfs-1, crt-1, txl-1, icd-1, daf-7, C25G6.3, ruvb-2, ubc-22, atf-6, ucr-11, daf-16, xpb-1, smg-4, dnj-27, png-1, sma-9, gcn-2, rde-1, ebax-1
